microRNA set: interleukin-8 binding (GO:0019959)
Species: Homo sapiens
Database: miEAA, GO Annotations indirect mature

microRNAs (21):
hsa-miR-1306-3p, hsa-miR-3194-5p, hsa-miR-6802-3p, hsa-miR-29a-5p, hsa-miR-335-5p, hsa-miR-128-3p, hsa-miR-6823-5p, hsa-miR-4524b-3p, hsa-miR-22-3p, hsa-miR-6849-3p, hsa-miR-4435, hsa-miR-4701-5p, hsa-miR-548s, hsa-miR-4293, hsa-miR-3187-3p, hsa-miR-6832-5p, hsa-miR-411-5p, hsa-miR-122-5p, hsa-miR-98-5p, hsa-miR-588, hsa-miR-26b-5p
